macrophage colony-stimulating factor receptor binding (GO:0005157)
Homo sapiens, miEAA, GO Annotations indirect mature

microRNAs (24):
hsa-miR-1207-5p, hsa-miR-128-3p, hsa-miR-130a-3p, hsa-miR-130b-3p, hsa-miR-148b-3p, hsa-miR-152-3p, hsa-miR-184, hsa-miR-185-5p, hsa-miR-28-5p, hsa-miR-30b-5p, hsa-miR-30c-5p, hsa-miR-3135b, hsa-miR-335-5p, hsa-miR-4306, hsa-miR-4644, hsa-miR-4693-3p, hsa-miR-505-3p, hsa-miR-5192, hsa-miR-5580-5p, hsa-miR-6894-5p, hsa-miR-7154-3p, hsa-miR-765, hsa-miR-766-5p, hsa-miR-7847-3p
